Organism: Homo sapiens
Source: ChEA3 tissue library, colon
Content: genes co-expressed with the factor in samples of this tissue

Co-expressed genes (299):
CFAP65, EAF1, RP11-959F10.5, GTF2H1, AC073063.10, RPL5P23, TUBB8P7, SPINK2, CTNNA1P1, PIP5KL1, RPL7AP30, CELF5, PCMT1, ANXA2P2, AP000568.2, SKP1P1, RAE1, DBR1, RP11-676M6.1, SEPTIN7P1, KDSR, ZNF433, EMC7, ATP6V1C1, DGCR6,
RP11-886H22.1, MRPL32, ESPNP, KRT18P17, B4GALT3, AC091633.2, CBX3P5, IER3IP1, YIPF7, KRTDAP, RP11-627K11.1, PSMB5, KRT18P9, CCDC62, SCGB2A1, RP11-439L8.2, GLRX3, HSPA8P5, RP11-174O3.1, CRCP, DPCD, NOCT, RP11-234A1.1, MSH4, PDCL,
NOAZFP, ABHD14A, TXNL4B, CGRRF1, KRT8P12, ZFR2, SELENOT, TMEM79, CFAP53, RP5-878I13.1, GAPDHP58, PSMA2, CATSPERD, ING2, HIPK4, TAF9, GSTP1, TPT1P2, RPL35P2, PSMD14, ALLC, HSPA4, SNAPC5, GUCY2D, CTD-3138B18.4,
MAP1LC3B2, RPL15P18, ASB10, PDE6G, TNFRSF10D, RP11-959F10.6, FNDC7, TMEM38A, ANXA2P1, PSD2, LIN54, RPL13AP3, YBX1P1, RP11-51O6.1, CNFN, YWHAQP7, SREK1IP1, RPSAP74, CTD-2184D3.1, RP11-29H23.5, SLC7A5P1, MED6, GARIN5B, PRX, TMX2-CTNND1,
SLC6A13, ADAM5, RP11-681N23.1, TEKT3, BTF3P9, MED31, RP11-244J10.1, HCCS, KLF7P1, LRRC47, CH17-8C20.4, WDR20, YWHAZP4, SLC25A20P1, TMED4, TXNDC12, NXT2, CRIPT, TVP23B, EFNA4, KRT8P46, TAC3, SPATA22, PRPS2, MED10,
AP000687.1, CD55, GOT2, DPP3, ANKRD39, IFNWP2, MED1, UBE2N, METTL25, POLR2L, UQCR10, DNAJB6, PRMT7, YTHDF2, ZMAT5, NDUFB4P1, CHMP2B, EFNA3, SPSB1, HSP90AB3P, SLC6A3, C20orf173, NCBP2AS2, CTB-134H23.2, MRS2,
ALOXE3, CTD-2073O6.1, SLC38A12, RP11-2C24.5, VHLL, IL31, MMGT1, CTB-164L20.1, TMEM25, CTDSPL2, ELP3, GAPDHP40, RP11-304F15.5, AC104843.4, CFAP161, RPL12P28, RPS15P5, RFPL3S, AC068831.17, C2orf69, SHPK, NLRP9, RP11-643N23.2, SHLD3, VTA1P2,
COXFA4P2, RARRES2P7, CTD-2651C21.3, RP11-64C12.9, RP11-554D15.2, HMGB1P42, TXNP3, TWF1P1, IFNA2, PDCD2L, TRMT112P6, RP11-485C11.1, RPS15AP3, RP11-158O16.1, BCAS2P3, RP11-441A11.1, RP11-306I1.1, EI24P1, RAB1C, IGKV2D-38, RPL30P3, UBE2NP1, MAIP1, KCTD9P2, SLC25A6P1,
RPL36P18, RP11-154D6.2, CROCCP4, EEF1DP8, FABP12, RP11-342M1.6, SEPHS1P4, MED30, GS1-590J6.2, LRPAP1, RPLP0P11, SNAP23P1, TZMP1, RNF121, FAM47B, AL121578.5, ULBP3, RP11-25I15.1, RPS8P6, EVPLL, SEZ6, IGHV3-37, RP11-849F2.7, RPL35, AC104306.1,
IMMTP1, PCDHAC1, RPL30P5, UBBP3, PGAM1P2, GK2, RPL23AP95, RPL35AP, AP000361.2, RPL23AP12, CNN3P1, RP1-15D7.1, EIF4A1P7, IL17B, NT5C1B-RDH14, SLC22A10, CDK5P1, AQP7P1, ATP6V1E1P1, SPATA31H1, RP11-569A2.2, DLX2, INTS15, COQ3, RPSAP52,
RP11-429H5.1, GPR156, ATG4C, HNRNPCP1, HSPA14, RPSAP40, RP11-275I14.2, AC107982.4, SPACDR, RP11-341D18.2, SPMAP1, PROKR1, TSLIG2, SEPHS1P7, CDC123, IMP3, RNF5P1, PRSS3P5, RP11-359H18.2, CLVS1, NUP210L, RP11-567M21.3, RP11-302B13.1, RP11-452K20.1, RPL17P49,
RPS26P52, RP11-242C24.2, KB-1517D11.2, CBX3P8, TMEM81, GAPDHP2, GNAT1, GAPDHP63, NEUROD2, RPL10AP5, SPINK8, SUMO1, MICU1, RP11-215D10.1, RP11-416L21.1, POGLUT1, RP11-259P15.4, DCDC2C, IFNA12P, IFITM10, NAP1L4P3, TMEM126A, HNRNPCP6, ANKRD26P1

Transcription factor: ESRRB (estrogen related receptor beta)
